cellular response to ionizing radiation
Candida tropicalis MYA-3404, Gene Ontology annotations

Any process that results in a change in state or activity of a cell (in terms of movement, secretion, enzyme production, gene expression, etc.) as a result of a ionizing radiation stimulus. Ionizing radiation is radiation with sufficient energy to remove electrons from atoms and may arise from spontaneous decay of unstable isotopes, resulting in alpha and beta particles and gamma rays. Ionizing radiation also includes X-rays.

Identifier: GO:0071479
Synonyms: cellular response to ionising radiation; cellular response to ionizing radiation stimulus
Parent terms: is a response to ionizing radiation; is a cellular response to radiation
Aspect: biological process
Evidence codes: IEA electronic annotation

Genes annotated directly (1):
- RAD52 (recombinase): acts upstream of or within, IEA
